# autosomal recessive spinocerebellar ataxia 31

Organism: Danio rerio
Source: Alliance of Genome Resources disease annotations
Evidence codes: IEA electronic annotation

An autosomal recessive cerebellar ataxia characterized by global developmental delay with hypotonia and variably impaired intellectual and language development that has material basis in homozygous or compound heterozygous mutation in the ATG7 gene on chromosome 3p25.

Associated genes (1):
- atg7 (ATG7 autophagy related 7 homolog (S. cerevisiae)): implicated via orthology, IEA based on ATG7 (Hsa)

Identifier: DOID:0070412
Synonyms: ATG7-RELATED CONDITION; SCAR31
Parent terms: is a autosomal recessive cerebellar ataxia
